Set: CP67-MEL
Species: Homo sapiens
Database: Harmonizome dataset GDSC Cell Line Gene Expression Profiles
Set type: cell line
Association: gene-cell line associations by differential expression of gene across cell lines
Measurement: gene expression by microarray

High expression (133):
- TEX11 (testis expressed 11)
- BPNT2 (3'(2'), 5'-bisphosphate nucleotidase 2)
- ICAM1 (intercellular adhesion molecule 1)
- IL1B (interleukin 1 beta)
- CD177 (CD177 molecule)
- MOG (myelin oligodendrocyte glycoprotein)
- TSN (translin)
- TMX4 (thioredoxin related transmembrane protein 4)
- TM2D1 (TM2 domain containing 1)
- HAS1 (hyaluronan synthase 1)
- SLC26A2 (solute carrier family 26 member 2)
- ATP6AP2 (ATPase H+ transporting accessory protein 2)
- ARF4 (ARF GTPase 4)
- PDP1 (pyruvate dehydrogenase phosphatase catalytic subunit 1)
- FPR2 (formyl peptide receptor 2)
- FNTB (farnesyltransferase, CAAX box, subunit beta)
- DPEP3 (dipeptidase 3)
- GOSR2 (golgi SNAP receptor complex member 2)
- ITGB3 (integrin subunit beta 3)
- SLC25A32 (solute carrier family 25 member 32)
- BCAP29 (B cell receptor associated protein 29)
- S100B (S100 calcium binding protein B)
- POLR2K (RNA polymerase II, I and III subunit K)
- PRNP (prion protein (Kanno blood group))
- GAGE3
- ATOSB (atos homolog B)
- STAM2 (signal transducing adaptor molecule 2)
- ANGPTL4 (angiopoietin like 4)
- GAGE7 (G antigen 7)
- FGF7 (fibroblast growth factor 7)
- RCAN1 (regulator of calcineurin 1)
- PF4 (platelet factor 4)
- CCN3 (cellular communication network factor 3)
- TMEM131 (transmembrane protein 131)
- IL11 (interleukin 11)
- ELOC (elongin C)
- CXCL5 (C-X-C motif chemokine ligand 5)
- DAD1 (defender against cell death 1)
- LAMTOR5 (late endosomal/lysosomal adaptor, MAPK and MTOR activator 5)
- SERINC1 (serine incorporator 1)
- LIFR (LIF receptor subunit alpha)
- CREB3 (cAMP responsive element binding protein 3)
- FAP (fibroblast activation protein alpha)
- PAGE1 (PAGE family member 1)
- LRRTM4 (leucine rich repeat transmembrane neuronal 4)
- OSGIN2 (oxidative stress induced growth inhibitor family member 2)
- TNFRSF11B (TNF receptor superfamily member 11b)
- SLC20A1 (solute carrier family 20 member 1)
- PTGS2 (prostaglandin-endoperoxide synthase 2)
- SCARB2 (scavenger receptor class B member 2)
- COPB2 (coat protein complex I subunit beta 2)
- TRPM8 (transient receptor potential cation channel subfamily M member 8)
- SNRPB2 (small nuclear ribonucleoprotein polypeptide B2)
- EMC2 (ER membrane protein complex subunit 2)
- CHST11 (carbohydrate sulfotransferase 11)
- RNF17 (ring finger protein 17)
- PLAUR (plasminogen activator, urokinase receptor)
- CDC50A (cell division cycle 50 P4-ATPase accessory subunit A)
- CGA (glycoprotein hormones, alpha polypeptide)
- LRP12 (LDL receptor related protein 12)
- TMEM177 (transmembrane protein 177)
- CYB561D2 (cytochrome b561 family member D2)
- CPQ (carboxypeptidase Q)
- RPS6KA3 (ribosomal protein S6 kinase A3)
- SDC2 (syndecan 2)
- PEX19 (peroxisomal biogenesis factor 19)
- SERPINA3 (serpin family A member 3)
- CADM3 (cell adhesion molecule 3)
- YIPF5 (Yip1 domain family member 5)
- PSMD14 (proteasome 26S subunit, non-ATPase 14)
- YTHDF3 (YTH N6-methyladenosine RNA binding protein F3)
- SKIC8 (SKI8 subunit of superkiller complex)
- ESM1 (endothelial cell specific molecule 1)
- ATP6V1C1 (ATPase H+ transporting V1 subunit C1)
- CFI (complement factor I)
- TCN1 (transcobalamin 1)
- CTBS (chitobiase)
- TRIM48 (tripartite motif containing 48)
- TF (transferrin)
- RIPK1 (receptor interacting serine/threonine kinase 1)
- ZNF281 (zinc finger protein 281)
- CCL20 (C-C motif chemokine ligand 20)
- PPBP (pro-platelet basic protein)
- HTN1 (histatin 1)
- AGFG1 (ArfGAP with FG repeats 1)
- NRP2 (neuropilin 2)
- PPT2 (palmitoyl-protein thioesterase 2)
- MT1H (metallothionein 1H)
- MAGEA8 (MAGE family member A8)
- TREM1 (triggering receptor expressed on myeloid cells 1)
- SNTB1 (syntrophin beta 1)
- IL37 (interleukin 37)
- ENOX2 (ecto-NOX disulfide-thiol exchanger 2)
- CEMIP2 (cell migration inducing hyaluronidase 2)
- SLC45A2 (solute carrier family 45 member 2)
- OSMR (oncostatin M receptor)
- EMC3 (ER membrane protein complex subunit 3)
- CCL7 (C-C motif chemokine ligand 7)
- MRPS28 (mitochondrial ribosomal protein S28)
- CALU (calumenin)
- TIMP1 (TIMP metallopeptidase inhibitor 1)
- RMDN1 (regulator of microtubule dynamics 1)
- MMP3 (matrix metallopeptidase 3)
- CHRNA6 (cholinergic receptor nicotinic alpha 6 subunit)
- SERPINB8 (serpin family B member 8)
- RNF14 (ring finger protein 14)
- MPDU1 (mannose-P-dolichol utilization defect 1)
- SERPINB4 (serpin family B member 4)
- CYP26A1 (cytochrome P450 family 26 subfamily A member 1)
- GMPPA (GDP-mannose pyrophosphorylase A)
- PHLDA3 (pleckstrin homology like domain family A member 3)
- KDELR1 (KDEL endoplasmic reticulum protein retention receptor 1)
- NPC1 (NPC intracellular cholesterol transporter 1)
- TXK (TXK tyrosine kinase)
- SERPINB3 (serpin family B member 3)
- PLOD1 (procollagen-lysine,2-oxoglutarate 5-dioxygenase 1)
- CTNNB1 (catenin beta 1)
- POLR2D (RNA polymerase II subunit D)
- ZFAND6 (zinc finger AN1-type containing 6)
- SERPINE2 (serpin family E member 2)
- UBE2W (ubiquitin conjugating enzyme E2 W)
- SPP1 (secreted phosphoprotein 1)
- PI15 (peptidase inhibitor 15)
- SERPINB2 (serpin family B member 2)
- SERPINB7 (serpin family B member 7)
- SLC16A4 (solute carrier family 16 member 4)
- SEC22B (SEC22 homolog B, vesicle trafficking protein)
- CXCL8 (C-X-C motif chemokine ligand 8)
- B4GALT6 (beta-1,4-galactosyltransferase 6)
- OBP2A (odorant binding protein 2A)
- KYNU (kynureninase)
- ZNF175 (zinc finger protein 175)
- IL7R (interleukin 7 receptor)

Low expression (403):
ZCCHC8, TNFRSF8, TAF5L, TENT2, SLC25A16, SFSWAP, LBR, LILRP2, VPS13A, CST8, EP400, GNPAT, KHK, AGTR2, OGT, SEMA4D, ICE1, SNX6, ZNF692, LRRC61, RNF44, HOXA7, SLC25A37, TENT4A, ANGEL2,
ORC2, HEATR1, SUZ12P1, RIPPLY3, LOC202181, SOX1, HIP1R, WNT2, CNNM1, PHKA2, FCGRT, ANKRD27, PLSCR2, DCLRE1C, PXMP2, ARF1, LENEP, REEP4, OR52A1, PLEKHH3, ADAP1, NPEPL1, SULT2B1, CXCR5, PCBP2,
ADH6, LOC399491, PDE4C, DKFZP586I1420, GPR6, NKTR, CYP2A7P1, PLGLA, AGAP4, RAB3GAP2, RPL3L, COG2, FLT3, TEX14, KAT6A, UPK1B, OPRL1, NUP133, PUS1, SORCS3, ANK1, AGXT, PPRC1, DND1, ANKLE2,
PLA2G10, GJA8, NPAS1, TTC13, EPN1, HLA-DRB4, BCL2L10, EFCC1, EDA, NTN1, HNRNPK, DDHD2, AOAH, ANGPTL3, ARAP2, GRIA1, RALGAPA1, PARG, PSTPIP1, ZNF571, LLGL1, MCM3AP-AS1, UBQLN3, MICU1, ADRA1B,
PALB2, UCP2, TIAL1, DDX17, CEP68, SIPA1L3, CCDC70, VPS37A, RCOR3, KMT2A, ZNF124, GPR63, H3-3A, CELF1, DVL3, INTS9, FBXW4P1, CXCL13, ACVRL1, GJB3, SEC31B, SIX6, URB2, BAZ1A, TSPAN6,
HMBOX1, PAX9, CEP152, DKK2, MTMR1, PKLR, CRP, PJA1, FNBP4, KHDC4, CLDN5, EPRS1, PILRB, BANP, MGC12488, OPLAH, MTUS2, AKAP1, CNNM3, RASSF3, AMH, EDN2, GALR3, MTA1, MYOM2,
FEV, RALGPS2, RAI1, MAP3K8, CCDC57, TEX12, WAC, NEIL1, H4C7, SUPV3L1, LAT2, MAST1, LOC145678, PHC3, LUC7L, COQ8A, HCRTR2, ANAPC5, UBE2Q1, PI4KA, CELA3B, FBXO46, SEPHS1, DEFA6, UMOD,
SHANK1, PMS2P4, MAML3, DCAF7, PRTN3, RUNDC3A, CEP295, BCL7A, MBL2, KCNE5, MGA, CDRT4, MTG1, KCNQ1DN, IQCB1, MTMR3, CYP2A13, SLC6A12, ZNF506, AQP5, INTS7, NACC1, OR1A2, RPS29, BUB3,
LMAN1L, OMP, CYP11B1, NUDT7, CHIT1, ABRAXAS2, BTAF1, SPACA1, VDAC3, AMPD1, AACS, ZNF562, OR2F1, ARID4B, DBT, PADI3, NOC3L, PSMA6, ZNF669, FCER2, ABCB7, PMS1, TAF5, ATP2A3, MFAP4,
STAP1, TUBGCP2, NCOR2, DAZAP1, CCHCR1, PPP2R5A, CUEDC2, SMARCC2, PRG3, TTLL3, TIMP4, OR7E19P, SLC7A1, PRDM8, NEUROD2, CALML4, ZNF282, PKD1, NSUN6, SLC16A8, PUM2, HR, PATZ1, DUSP13B, TNKS2,
HOXD10, TWNK, SOS2, CNOT7, WNT4, PGM5, ATL2, NHLRC2, DRD4, TMCC1, GCK, HBBP1, ACTL7A, SLC27A6, SRSF11, ZC3H7B, DMAC2L, ARHGEF9, ACACA, C2CD5, HCK, CRYBA4, SMC3, POU2F2, NSD3,
ADAMTSL2, TMPRSS2, PAN2, OPRM1, ZNF638, SRD5A1, POGZ, CEACAM5, DKC1, TARBP1, SLC13A4, CLEC10A, FTCD, H2BC13, NCOR1, NIF3L1, FUT6, DSC2, CD180, TTC22, GPATCH8, FMO1, KIF24, P2RY10, HOXB8,
SNRNP70, PDCD4, R3HDM2, BPESC1, ELF4, DIAPH2, MAML1, FNTA, TESMIN, OSR2, TMF1, SHMT2, NET1, SLC4A8, WNT16, IL18R1, DLG4, RAPGEF1, METTL17, DUSP8, RPL10L, NPM3, FOXC2, LRP5L, RAD52,
OGFOD2, FBXW12, MTPAP, AMBN, PTH, CLK2, LGTN, ZNF574, UBXN7, RHBDL1, NUDCD3, BAG1, ZNF500, RUFY2, ZNF160, ALPK1, PLPBP, SGSM2, LARP4B, FBP2, S1PR5, SNAPC4, SETDB1, PABPN1, PTPN21,
MACROH2A2, DCAF4, ACTR1B, TP53BP2, MAPK13, CYP2D6, DUS1L, NPBWR2, ELK4, CYBB, NANOG, KNL1, SRGAP3, CLIC5, PGF, ULK1, DRC3, HCG9, EFNB1, KRT85, KIR2DS4, CTF1, INPPL1, LRFN4, IGLC2,
MYL1, MPZL2, GALR2, SST, MYH3, ADAM30, TCF3, DENR, TREX2, CCNB1IP1, ALPK3, RTF1, HMGB3, RUBCN, POLD1, ZNF395, SLC8A2, MSMB, JPH2, SHANK2, DBF4B, ATG4A, KRT20, TACSTD2, MAZ,
ITM2A, WDR59, BTBD2
